Disease: Porphyria Cutanea Tarda, Type I
Species: Homo sapiens
Database: Rat Genome Database disease ontology annotations
Identifier: DOID:9009031
Synonyms: PCT, sporadic type; PCT, type I
Parent terms: is a porphyria cutanea tarda
Evidence codes: IAGP association of genotype and phenotype

Genes annotated directly (1):
- UROD (uroporphyrinogen decarboxylase): IAGP from ClinVar PMID:25741868
